Organism: Homo sapiens
Source: Enrichr library ENCODE TF ChIP-seq 2015
Set type: target genes near binding peaks of a transcription factor in ChIP experiments
Resource: http://genome.ucsc.edu/ENCODE/downloads.html

Genes (2000):
AAAS AAR2 AASDH ABAT ABCA5 ABCB10 ABCB7 ABCC4 ABCG2 ABCG4 ABHD1 ABHD14A ABHD14A-ACY1 ABHD17B ACAD10 ACAD11 ACAN ACAT1 ACBD3 ACE ACO1 ACOT11 ACP2 ACSF3 ACSL1
ACTN3 ADAM23 ADAM30 ADAMTS13 ADAMTS3 ADCY6 ADCY9 ADD1 ADD3 ADGRL1 ADIPOR2 ADPGK ADRA1D AFG3L1P AGK AGO3 AGO4 AHCYL1 AIFM1 AIG1 AK1 AKAP7 AKR7A3 ALAS1 ALDOC
ALG3 ALG6 ALKBH3 AMBP AMIGO1 AMN1 AMOT ANAPC1 ANAPC13 ANAPC16 ANAPC4 ANKMY2 ANKRD33 ANKRD33B ANKRD50 ANKRD65 ANO10 ANO5 ANO9 AOAH AP1B1 AP4B1 AP4E1 AP5M1 APBA1
APEX1 APOC4 APOC4-APOC2 APRT AQP10 AQP3 AREL1 ARFIP2 ARHGAP18 ARHGAP5 ARHGEF25 ARHGEF28 ARHGEF37 ARID4B ARL1 ARL16 ARL2 ARL2-SNX15 ARL4D ARMC6 ARMC7 ARMC9 ARMH4 ARPP19 ARSA
ARSK ASB16 ASB3 ASB7 ASCL1 ASH2L ASIP ASTE1 ASXL3 ATG10 ATG101 ATG12 ATG4A ATG4C ATG4D ATOX1 ATP23 ATP5F1E ATP5MC1 ATP5MG ATP5MK ATP6AP2 ATP6V0A2 ATP6V0B ATP6V1C1
ATP7A ATP8B3 AUP1 AVPI1 AZGP1P1 AZIN2 B3GNT1 B4GALNT2 B9D2 BAX BBS4 BBS9 BCAS2 BCAS3 BCL2L2 BCL2L2-PABPN1 BCO1 BEND3 BEST4 BET1 BICC1 BICRAL BIRC3 BLM BLOC1S2
BLTP2 BMPER BMS1P4 BOD1L1 BPNT1 BPTF BRCC3 BRD3 BROX BRPF3 BSN BSX BTF3 BTN2A1 BUD13 C11orf24 C11orf71 C12orf56 C16orf46 C16orf78 C17orf58 C17orf75 C1GALT1 C1orf116 C1orf220
C1orf74 C1QTNF12 C1QTNF4 C21orf91 C2orf68 C2orf80 C3orf38 C5orf63 C7orf25 CA4 CA9 CABCOCO1 CACNA1D CACNB1 CACNG5 CACNG7 CALCRL CALHM3 CALHM5 CALM3 CALY CAMK1 CAMK1G CAMK2N2 CAMK4
CANT1 CARD8-AS1 CARS1 CASP8AP2 CATIP CATSPER4 CBLB CBX3 CC2D2A CCDC12 CCDC120 CCDC138 CCDC15 CCDC178 CCDC22 CCDC32 CCDC60 CCDC61 CCDC63 CCDC81 CCDC82 CCKAR CCL25 CCNB1 CCSER2
CCT6A CCT6A2P CCT8 CCZ1B CD164L2 CD24 CD40 CD52 CD7 CDA CDC14B CDC42SE1 CDC6 CDCA4 CDCA5 CDH10 CDH9 CDIN1 CDIPT CDK11A CDK11B CDK13 CDK19 CDK5R1 CDKN1A
CDKN2D CDKN3 CDR2 CDYL2 CEBPA CENATAC CEP104 CEP131 CEP162 CEP44 CEP76 CER1 CERCAM CERK CERS4 CES1P1 CETN2 CETP CFAP20DC CFAP251 CFAP410 CFAP418 CFAP46 CFAP74 CFAP95
CFL1P1 CHAMP1 CHCHD5 CHD6 CHERP CHKA CHLSN CHMP1A CHRDL1 CHST4 CHST6 CIBAR1 CIBAR2 CILK1 CIMAP3 CIMIP1 CIMIP4 CIPC CIT CITED1 CKAP2 CLSTN1 CLTB CLTC CLUH
CMTM5 CMTR1 CNOT11 CNOT4 CNTNAP5 COA1 COA3 COA6 COG2 COG8 COL25A1 COL5A2 COL5A3 COMMD6 COPS4 COPS9 CORO1A CORO1B COTL1 COX17 COX4I1 COX6A1 COX6B1 COX7A2L COXFA4L3
CPA6 CPAMD8 CPED1 CPLANE1 CPNE2 CPSF2 CPSF4 CPSF7 CRACR2A CRB1 CRBN CRTC1 CRX CRYBA2 CRYGD CS CSDC2 CSRNP3 CST6 CSTF2 CSTPP1 CTAGE1 CTDNEP1 CTDSPL2 CTNNA2
CTNNBIP1 CTSA CTTNBP2NL CWC22 CWF19L2 CWH43 CXCR5 CXorf38 CYB561D2 CYB5R5 CYP24A1 CYP2J2 CYP2U1 CYRIB D21S2088E DACH2 DACT1 DAW1 DCAF11 DCAF7 DCAKD DCBLD1 DCD DCTN3 DCTN6
DCUN1D1 DDOST DDR2 DDX10 DDX19A DDX25 DDX39A DDX41 DDX46 DDX51 DDX54 DDX55 DDX59 DDX60L DEF8 DEFB1 DEFB125 DEMA1 DENND1A DENND2C DHDDS DHDH DHODH DHRS1 DHRS11
DHRS3 DHRS4 DHX35 DHX37 DHX57 DIMT1 DIRAS3 DIS3L2 DISP1 DIXDC1 DKKL1 DMAC2L DMWD DNAAF11 DNAH8 DNAJA3 DNAJB11 DNAJC14 DNAJC16 DNAJC3 DNAJC30 DNAJC6 DNMBP DOCK5 DOK4
DOLPP1 DPAGT1 DPEP1 DPEP3 DPH3 DPH5 DPH6 DPH7 DPM1 DPP9 DPY19L2 DPY19L2P2 DPY30 DPYD DPYSL5 DQX1 DRC11 DRC5 DSG2 DSN1 DTL DTX3L DUOXA1 DUS4L DUSP1
DUSP18 DYNC2I2 DYNLRB2 DZANK1 DZIP3 E2F7 EAF1 ECHS1 ECI1 ECRG4 EDA2R EDRF1 EEF1AKMT2 EEF1B2 EEF2 EEIG2 EEPD1 EFCAB6 EFHB EFHC2 EID3 EIF1AY EIF2AK3 EIF2B2 EIF2B5
EIF2S3 EIF3D EIF3J EIF3L EIF4A1 EIF4H EIF6 ELAVL1 ELMO2 ELOF1 ELP3 EMC2 EMC4 EMC7 EMC8 ENGASE ENO1-AS1 ENO4 ENPP2 ENTPD3 EPB41L4A-DT EPC2 EPG5 EPHA10 ERAL1
ERG28 ERH ERICH3 ERP44 ESRRA ESX1 ETFA ETS1 EWSAT1 EWSR1 EXO1 EXOC3-AS1 EXOC3L2 EXOC5 EXOSC9 F11 F2R F7 FADS3 FAHD2B FAM110A FAM13A FAM167B FAM168B FAM177B
FAM184A FAM199X FAM201A FAM222A FAM229B FAM47E-STBD1 FAM50B FAN1 FAR1 FARSB FASN FASTKD4 FBRSL1 FBXL2 FBXO25 FBXO4 FBXO45 FBXO7 FCF1 FCN2 FER1L5 FGD4 FGF14-IT1 FGF5 FIGNL1
FIMP1 FKTN FLJ35024 FLJ37035 FLJ43390 FLJ45079 FLT3 FLT3LG FMC1 FNIP1 FOXI2 FOXM1 FPGT FPGT-TNNI3K FSBP FSTL1 FUBP3 FUT9 FUZ FYRD1 FZD3 GAA GABPB1-IT1 GADL1 GALNS
GALNT11 GALNT5 GAMT GANAB GARIN5B GATD3 GBA1 GBF1 GCAT GCN1 GCNT3 GDAP1L1 GDAP2 GDI1 GEMIN6 GEN1 GET3 GFM2 GFPT1 GFUS GGACT GGCT GGCX GGNBP1 GGT7
GID8 GINS1 GINS4 GIPC3 GIPR GJA1 GJB2 GLI4 GLIPR1L1 GLMN GLMP GLOD4 GLOD5 GLP1R GLRA1 GLRA2 GLRA3 GLT8D1 GLT8D2 GLYATL1 GMDS GMIP GNA11 GNA12 GNAI3
GNB2 GNGT2 GNL3 GOLGA5 GOLGA8B GOLIM4 GOLT1B GORAB GOSR1 GOSR2 GPAT4 GPATCH4 GPD1 GPN3 GPR139 GPR180 GPR26 GPR37L1 GPR63 GPR83 GREB1L GRIA1 GRIN3B GRIP2 GRIPAP1
GRK4 GRM6 GSTCD GTF2H2C_2 GTF3C5 GTSE1 GUCY1A2 GUCY1B2 GUSB GUSBP4 GUSBP5 GXYLT1 GYG2 H2AC20 H3-3A H3C8 H3P6 H6PD HACL1 HAP1 HAPLN2 HAPSTR1 HAUS8 HAX1 HBS1L
HCFC2 HCK HCLS1 HDAC4 HEATR5B HEBP2 HECTD1 HECTD2 HERC3 HES5 HEXA-AS1 HEYL HGS HIF3A HIGD2A HINFP HIP1R HIPK4 HIRA HLCS HMBOX1 HMGA1 HMGB2 HMGCR HMOX1
HNRNPA1L2 HNRNPH2 HOATZ HOMEZ HOPX HOXC12 HPS4 HPX HS2ST1 HSBP1L1 HSD17B10 HSD17B11 HSPA4L HSPA5 HSPA7 HSPB6 HTT HYCC2 HYKK IAH1 IARS1 IBA57 ICA1L IFI30 IFIH1
IFITM2 IFITM3 IFT122 IFT27 IFT46 IFT70B IFT88 IGF1R IGSF22 IK IKBKB IL10RB IL13RA1 IL17RA IL6ST ILKAP ILRUN INAFM1 ING2 INIP INPP4B INPP5F INSR INTS14 INTU
IP6K2 IPO11 IQCB1 IQCN IRAK4 IRS4 ISY1 ISY1-RAB43 ITGB3BP ITGB5 ITGB7 ITSN1 JAK1 JPH1 JPX KANK1 KANK2 KANSL1L KCNB2 KCNG3 KCNH6 KCNIP4 KCNJ11 KCNJ4 KCNJ6
KCNQ4 KCNS1 KCTD10 KCTD2 KCTD21 KDELR1 KDM1B KDM5D KHDC4 KHDRBS2 KIAA0825 KIAA1217 KIAA1586 KIAA1958 KIAA2013 KIDINS220 KIF16B KIF18B KIF19 KIF1B KIF2C KIF3A KIF9 KLF16 KLF3
KLHDC7A KLHL18 KMT5C KNOP1 KRABD4 KRIT1 KRT222 KRT71 KRT8 KRTAP10-1 KRTAP11-1 KSR2 L1TD1 LAMA2 LAMB2 LAMC2 LARS1 LCMT1 LCN1 LCN10 LDB3 LDHAL6A LDHC LEPROT LEPROTL1
LGALSL LIMK2 LIMS1 LINC00265 LINC00526 LINC00954 LINC01512 LINC01530 LINC02716 LLGL2 LMAN2L LMOD1 LNPK LOC100127983 LOC100128682 LOC100128788 LOC100128822 LOC100129520 LOC100129617 LOC100130581 LOC100130855 LOC100131067 LOC100132273 LOC100134713 LOC100272217
LOC100286938 LOC100286979 LOC100288428 LOC100288524 LOC100288846 LOC100289495 LOC100289561 LOC100499466 LOC100505478 LOC100505648 LOC100505738 LOC100505806 LOC100506012 LOC100506314 LOC100506844 LOC100506930 LOC100507043 LOC100507240 LOC100507246 LOC100507266 LOC100507466 LOC100507501 LOC100507564 LOC100616668 LOC100630923
LOC144486 LOC147804 LOC148189 LOC149134 LOC152225 LOC200726 LOC254128 LOC283194 LOC283481 LOC283683 LOC284576 LOC285074 LOC338758 LOC339290 LOC339529 LOC344595 LOC389033 LOC400685 LOC400891 LOC401052 LOC401397 LOC401588 LOC440461 LOC440925 LOC442421
LOC503519 LOC643037 LOC643669 LOC644838 LOC645166 LOC648987 LOC653486 LOC728323 LOC728819 LOC729852 LOC730102 LOC84931 LRBA LRGUK LRIG2 LRP12 LRP6 LRPPRC LRRC1 LRRC27 LRRC28 LRRC32 LRRC46 LRRC4B LRRC71
LRRC75A LRRC75B LRRIQ3 LRRK2 LRSAM1 LRWD1 LSM4 LSR LTBP1 MACO1 MAD2L1 MAFK MAGIX MAGOH MAGOHB MAN1B1 MANSC4 MAP1A MAP2 MAP2K2 MAP2K3 MAP2K5 MAP3K13 MAP3K14 MAPK12
MAPK8IP3 MARCHF3 MARCKS MAST2 MAT2B MAX MBD5 MBOAT2 MBTPS1 MCIDAS MCM8 MCRS1 MDK MECR MED18 MED26 MED28 MEF2B MEGF9 MEI1 MEIOB MELK MET METTL13 METTL2A
METTL5 METTL6 MFSD12 MFSD6 MGME1 MIEF1 MIF4GD MIMS1 MIPOL1 MIR100HG MIR122 MIR1236 MIR1260B MIR1281 MIR1539 MIR1914 MIR19A MIR27A MIR30A MIR3175 MIR320A MIR337 MIR3621 MIR3665 MIR375
MIR3936HG MIR3960 MIR4285 MIR433 MIR4479 MIR4492 MIR4497 MIR4540 MIR4654 MIR4683 MIR4754 MIR548J MIR554 MIR574 MIR577 MIR718 MIR744 MIS18A MIS18BP1 MKI67 MKRN2 MLLT11 MMAB MMP10 MMP9
MMUT MOB3A MOCOS MOCS2 MON1B MOSPD2 MOXD1 MPHOSPH10 MPI MPP3 MPP7 MPPED1 MRE11 MRFAP1L1 MRGPRF MRI1 MRM3 MRPL10 MRPL11 MRPL15 MRPL20 MRPL37 MRPL39 MRPL43 MRPL45P2
MRPL50 MRPL54 MRPS12 MRPS16 MRPS18A MRPS27 MRPS7 MSANTD3 MSH2 MSI1 MSL2 MST1R MT1JP MTARC2 MTERF1 MTFR1 MTFR2 MTHFD2L MTHFSD MTIF3 MTMR10 MTRF1 MVB12B MYBBP1A MYBL1
MYH16 MYO5A MYO6 MYRF MYRIP MZT2B NAA15 NAA40 NAA60 NAA80 NAB1 NALCN NAPB NARS2 NAT14 NAT9 NBEAL1 NCAPG NCKIPSD NCSTN NDP NDUFA13 NDUFA2 NDUFA6 NDUFAF1
NDUFB5 NDUFB9 NDUFS2 NDUFS8 NECAP1 NEDD4 NEK2 NEMF NEU3 NEU4 NFS1 NGRN NHLRC1 NHSL2 NIF3L1 NIFK NIPAL3 NIPSNAP3B NIT2 NKD1 NKIRAS1 NKTR NME8 NOG NOL7
NOP14-AS1 NOVA2 NOXA1 NPDC1 NPM2 NPPB NPY5R NQO1 NRAP NRTN NRXN3 NSG2 NSUN3 NT5C1A NTS NUB1 NUCB2 NUDC NUDCD1 NUDT11 NUDT13 NUDT16L1 NUDT4 NUDT4B NUDT9
NUP133 NUP62 NUS1 NVL NXF1 NYNRIN OAF OAS3 OAZ2 OBI1 OCIAD1 ODC1 OGFOD1 OGFOD3 OIP5 OLFM2 OLFML3 ORAI2 ORC1 ORC5 OSBPL1A OSBPL7 OSCP1 OSGEP OSTM1
OTULIN P2RY6 P4HA2 P4HA3 PABIR3 PACRGL PAK5 PALM2AKAP2 PALM3 PANK3 PANX1 PAPOLA PAPSS2 PAQR6 PARD3 PARD6B PARK7 PARL PARP10 PARP16 PATL2 PAWR PCDH15 PCDH8 PCDHB14
PCDHB15 PCDHGB6 PCF11 PCYOX1 PCYT1A PDE2A PDE3A PDE4C PDILT PDZD7 PDZK1 PDZRN3 PEAK3 PEMT PEX10 PEX11G PFDN1 PGBD2 PGP PGS1 PHF14 PHF6 PHGR1 PHLDA3 PHOSPHO2
PHOSPHO2-KLHL23 PI4KB PIAS2 PICK1 PIGC PIK3AP1 PIK3R5 PILRB PITPNB PIWIL2 PKHD1L1 PLA2G12A PLAAT1 PLAGL2 PLCE1 PLEKHH1 PLIN3 PLK2 PLRG1 PLXDC2 PLXNA2 PMAIP1 PNCK PODXL POLB
POLD1 POLDIP3 POLE4 POLQ POLR1A POLR1E POLR2J POLR2J3 POLR3C POLR3D POLR3K POM121C POMK POMP PON2 PPFIA1 PPFIA3 PPHLN1 PPIL2 PPM1L PPP1R12C PPP1R26 PPP1R3C PPP1R3D PPP1R42
PPP2R1A PPP2R3B PPP4R1 PPP4R2 PPP6R1 PPWD1 PRAG1 PRDM1 PRDM10-DT PRDM4 PRDX5 PRELID3B PRICKLE2 PRKAA1 PRKAB1 PRKAB2 PRKCZ PRMT1 PRMT2 PRMT9 PROCA1 PRORSD1P PROZ PRPF31 PRPF39
PRSS23 PRSS50 PSMA3 PSMA6 PSMB6 PSMC3IP PSMC4 PSMD10 PSMD4 PSME1 PSME3 PTAFR PTCD3 PTER PTGR1 PTPDC1 PTPN1 PTPN18 PTRHD1 PUS1 PXDNL PYCR1 PYCR2 PYCR3 RAB11B
RAB1A RAB24 RAB26 RAB33B RAB5B RAB5C RABEPK RABGGTB RABL2B RAC2 RAD51 RAD54B RAD54L RAI14 RALGAPB RALGDS RAMAC RAMP3 RANBP10 RAPGEFL1 RARG RARRES1 RASA4 RASSF5 RBBP5
RBBP9 RBFOX2 RBM23 RBM24 RBM27 RBM47 RBM4B RBMS2 RBMS3 RBSN RBX1 RCE1 RDH13 REG3A REL RETREG3 REXO4 RFFL RFT1 RFX1 RFX6 RGPD8 RGS16 RGS22 RGS5
RGS7BP RGS9 RHBDD1 RHNO1 RHOA RHOG RHOV RIBC2 RIDA RILPL1 RIMKLA RIOK1 RLIM RLN1 RMST RNASEH1-DT RNASEH2A RNF112 RNF121 RNF123 RNF167 RNF181 RNF187 RNF20 RNF25
RNF31 RNLS ROCK2 ROMO1 RPA1 RPA2 RPAP2 RPE RPL11 RPL13A RPL13AP5 RPL21 RPL21P28 RPL22L1 RPL3 RPL34 RPL35 RPL39 RPL39L RPL9 RPRD1A RPS15 RPS16 RPS21 RPS3A
RPS6KA4 RPS6KA5 RPS6KA6 RPS6KB1 RPS6KB2 RPSA RPUSD4 RRAGC RRM2 RRP7BP RSL24D1 RSPH4A RTF2 RTKN2 RTN4RL1 RTTN RUNDC1 RUNDC3A RUVBL1 RXFP3 S100A13 S100A6 SACS SAMM50 SAMTOR
SAP18 SAP30 SAP30BP SAR1B SART1 SASS6 SAT1 SATB1 SBK2 SCAF4 SCAI SCAND2P SCAP SCARNA14 SCEL SCGB1C1 SCN3B SCN9A SCNN1B SCO1 SCRN3 SDF4 SDHAF4 SDHC SDSL
SEC14L3 SEC22A SEC23A SEC24C SEC61A1 SEC61G SECISBP2 SEL1L SELENOM SELENOO SELENOS SEMA4B SEMA7A SENP2 SEPTIN3 SERTM2 SETD3 SETDB2 SF3B1 SF3B5 SFSWAP SFXN3 SGMS1 SGTA SH3BGRL2
SH3TC1 SHISA2 SHISA4 SIGMAR1 SIK3 SIPA1 SIRAL1 SIRT5 SIX5 SKA1 SLAIN2 SLC10A3 SLC12A2 SLC12A7 SLC15A4 SLC16A5 SLC17A6 SLC17A8 SLC18B1 SLC19A3 SLC22A20P SLC22A3 SLC22A8 SLC25A19 SLC25A4
SLC25A45 SLC25A46 SLC27A6 SLC2A12 SLC2A13 SLC2A14 SLC2A6 SLC2A8 SLC30A4 SLC35B3 SLC35D3 SLC35E4 SLC37A1 SLC38A9 SLC39A13 SLC39A3 SLC46A2 SLC5A5 SLC5A7 SLC6A12 SLC6A3 SLC71A2 SLC7A5P2 SLC9A7 SLC9B1
SLF1 SLFN5 SLMO2-ATP5E SLTM SLX9 SMARCC1 SMARCD1 SMC2 SMC5 SMG7-AS1 SMIM13 SMIM15 SMIM26 SMO SNAPC1 SNAR-G2 SND1-IT1 SNHG12 SNHG15 SNHG32 SNHG8 SNORA17B SNORA50C SNORA57 SNORD114-20
SNORD26 SNORD28 SNRPB2 SNX24 SNX25 SNX29 SNX30 SORL1 SOX15 SP2 SP9 SPA17 SPAG16 SPATA31E1 SPATA8 SPC24 SPCS1 SPDYA SPEF2 SPHK2 SPIRE1 SPMIP5 SPNS1 SPRYD3 SPTAN1
SPTLC1 SPTLC3 SPTSSA SQOR SREK1IP1 SRP72 SRPRA SRRD SRRM3 SRSF10 SSR2 SSTR3 ST3GAL3 ST7L STAC STAG3 STARD8 STEAP2 STIL STIP1 STK36 STN1 STON1-GTF2A1L STRIP2 STX18
STX2 STXBP6 SUDS3 SUGP2 SUGT1 SUGT1P3 SULF1 SUN1 SUPT3H SUZ12 SV2C SVIL SVOP SYAP1 SYCE2 SYCN SYDE1 SYN1 SYNGR2 SYP SYT14 SYT3 SZT2 TAF10 TAF2
TALDO1 TATDN1 TBC1D13 TBC1D2 TBC1D23 TBC1D7 TBL1XR1 TBPL2 TBX4 TCEAL8 TCL1A TCP11L2 TDP2 TDRG1 TEC TECPR1 TEKT1 TENT2 TENT5B TENT5D TEP1 TERF1 TEX9 TFAM TFB1M
TGIF1 TGM2 TGS1 THADA THAP10 THAP4 THEM6 THOC5 THUMPD3 THYN1 TIA1 TICAM1 TIFA TIGD4 TIGD5 TIGD7 TIMELESS TIMM17A TIMM22 TIMM44 TIMM8B TIMP1 TIMP2 TINF2 TIPIN
TLCD3A TLK2 TLR5 TM2D3 TM6SF1 TM7SF3 TM9SF1 TMEM11 TMEM115 TMEM120B TMEM126A TMEM131 TMEM139 TMEM14A TMEM150A TMEM150C TMEM177 TMEM179 TMEM198B TMEM208 TMEM213 TMEM219 TMEM230 TMEM234 TMEM278
TMEM39A TMEM42 TMEM43 TMEM52 TMEM53 TMEM64 TMEM67 TMEM71 TMEM72-AS1 TMEM80 TMEM87B TMEM89 TMPRSS13 TMPRSS4 TMSB4Y TMT1B TNFAIP8 TNFRSF11B TNFRSF19 TNIP2 TNS1 TOP1MT TOX4 TP53 TP53BP2
TPCN1 TPH2 TPI1P2 TPM1 TPRN TRAIP TRAPPC11 TRAPPC13 TRAPPC8 TRERF1 TRIM25 TRIM46 TRIP4 TRMT10B TRMT61A TRMT61B TROAP TRPA1 TRPC4AP TRPC7 TRPV4 TSEN15 TSEN34 TSLIG2 TSNARE1
TSPAN33 TSPAN9 TSPO TTBK2 TTC7A TTC8 TTF1 TTLL13 TTLL5 TTLL7 TTPAL TUB TUBA1C TUBA8 TVP23A TVP23B TWIST2 TWNK TXLNG TXNL4A TYK2 TYW1 U2AF1L4 UAP1 UBA52
UBAP2 UBE2A UBE2C UBE2D4 UBE2I UBE2QL1 UBE2T UBE2V1 UBE3D UBE4A UBL5 UBN2 UBP1 UBTD1 UBXN10 UBXN6 UBXN8 UEVLD UGDH UHRF2 ULK1 ULK3 UMODL1-AS1 UNC119 UNC5CL
UNK UPB1 UPF3A UQCC2 UQCR10 UQCRB UQCRQ URGCP URM1 USP19 USP20 USP25 USP28 USP4 USP53 UTP14C VAV3 VCPKMT VEGFB VEGFC VEZT VIL1 VILL VIRMA VMA21
VPS11 VPS13B VPS37A VPS37C VPS53 VSTM2A VSTM4 VTA1 VTN VWA3A VWA3B WAPL WASHC5 WBP11 WDCP WDR17 WDR3 WDR31 WDR33 WDR37 WDR55 WDR6 WDR75 WDR91 WFDC10A
WNT10A WNT9B WWP1 XBP1 XRCC1 XRRA1 XXYLT1 YAE1 YBEY YBX2 YBX3P1 YES1 YJU2B YKT6 YTHDF1 YTHDF3 YWHAG ZBED11 ZBED3 ZBTB20 ZBTB35 ZBTB4 ZBTB6 ZBTB7C ZBTB8B
ZCCHC13 ZCCHC17 ZCCHC9 ZCRB1 ZDHHC18 ZDHHC19 ZDHHC21 ZDHHC6 ZDHHC7 ZER1 ZFAND4 ZFAS1 ZFP37 ZFR2 ZFYVE9 ZHX1-C8orf76 ZKSCAN7 ZMIZ2 ZMPSTE24 ZMYM1 ZNF134 ZNF175 ZNF182 ZNF20 ZNF202
ZNF213 ZNF22-AS1 ZNF221 ZNF229 ZNF234 ZNF250 ZNF266 ZNF271P ZNF283 ZNF300 ZNF32 ZNF321P ZNF324B ZNF333 ZNF347 ZNF350 ZNF426 ZNF433 ZNF440 ZNF441 ZNF445 ZNF45 ZNF461 ZNF467 ZNF470
ZNF484 ZNF500 ZNF501 ZNF512 ZNF561 ZNF568 ZNF573 ZNF579 ZNF582 ZNF585A ZNF614 ZNF618 ZNF619 ZNF620 ZNF621 ZNF623 ZNF638 ZNF658 ZNF660 ZNF674 ZNF677 ZNF69 ZNF701 ZNF71 ZNF740
ZNF749 ZNF75A ZNF761 ZNF764 ZNF767P ZNF770 ZNF774 ZNF782 ZNF783 ZNF79 ZNF804B ZNF815P ZNF843 ZNF845 ZNF880 ZPR1 ZRANB3 ZRSR2 ZSCAN12 ZSCAN23 ZSCAN30 ZSWIM2 ZSWIM3 ZWILCH ZXDC

Set: RBBP5 H1-hESC hg19
